Organism: Homo sapiens
Source: singleCellBase
Tissue: Kidney

Markers, PMID 31303547 (1):
VEGFA

Cell type: Ligands, Kidney
Papers: Generation of Human PSC-Derived Kidney Organoids with Patterned Nephron Segments and a De Novo Vascular Network
